Organism: Homo sapiens
Source: DSigDB
Evidence: text mining of abstracts

Genes named with it (3):
- TNF (tumor necrosis factor): PMID 21961576, 21482023, 23219147, 23972653, 21470632, 21187179
- F9 (coagulation factor IX): PMID 21521468, 22806547, 22716645, 24985053, 24985053, 22162781
- TPSD1 (tryptase delta 1): PMID 20087660, 20820824, 24348541, 24915568, 23588236, 23588236

Compound: Nafamostat
